regulation of mitotic centrosome separation
Sus scrofa, Gene Ontology annotations

Any process that modulates the frequency, rate or extent of the separation of duplicated centrosome components at the beginning of mitosis.

Identifier: GO:0046602
Parent terms: is a regulation of cell cycle process
Regulates: regulates mitotic centrosome separation
Child terms with annotated genes: positive regulation of mitotic centrosome separation (2)
Aspect: biological process
Evidence codes: IEA electronic annotation

Genes annotated directly: involved in, IEA (5):
KIF11 CEP85 NEK2 MAP9 CHEK1

Further genes annotated to more specific terms (2):
NSFL1C, UBXN2B
